GO term: FAD diphosphatase activity
Species: Bos taurus
Database: Gene Ontology annotations
Description: Catalysis of the reaction: FAD + H2O = AMP + FMN.
Identifier: GO:0047884
Synonyms: FAD pyrophosphatase activity; FAD pyrophosphohydrolase activity
Parent terms: is a dinucleotide phosphatase activity
Aspect: molecular function
Evidence codes: IEA electronic annotation

Genes annotated directly (2):
- NUDT6 (nudix hydrolase 6): enables, IEA
- FLAD1 (flavin adenine dinucleotide synthetase 1): enables, IEA
